Gene list: CD274
Species: Homo sapiens
Database: Harmonizome dataset Pathway Commons Protein-Protein Interactions
Description: CD274 molecule.  (NCBI Entrez Gene Database, 29126)
Link: http://www.ncbi.nlm.nih.gov/gene/29126
Set type: interacting protein
Association: protein-protein associations from low-throughput or high-throughput protein-protein interaction data
Measurement: association by data aggregation

Genes (26):
- CD247 (CD247 molecule)
- CD3D (CD3 delta subunit of T-cell receptor complex)
- CD3E (CD3 epsilon subunit of T-cell receptor complex)
- CD3G (CD3 gamma subunit of T-cell receptor complex)
- CD4 (CD4 molecule)
- CD80 (CD80 molecule)
- HLA-DPA1 (major histocompatibility complex, class II, DP alpha 1)
- HLA-DPB1 (major histocompatibility complex, class II, DP beta 1)
- HLA-DQA1 (major histocompatibility complex, class II, DQ alpha 1)
- HLA-DQA2 (major histocompatibility complex, class II, DQ alpha 2)
- HLA-DQB1 (major histocompatibility complex, class II, DQ beta 1)
- HLA-DQB2 (major histocompatibility complex, class II, DQ beta 2)
- HLA-DRA (major histocompatibility complex, class II, DR alpha)
- HLA-DRB1 (major histocompatibility complex, class II, DR beta 1)
- HLA-DRB3 (major histocompatibility complex, class II, DR beta 3)
- HLA-DRB4 (major histocompatibility complex, class II, DR beta 4)
- HLA-DRB5 (major histocompatibility complex, class II, DR beta 5)
- LCK (LCK proto-oncogene, Src family tyrosine kinase)
- NRF1 (nuclear respiratory factor 1)
- PDCD1 (programmed cell death 1)
- PTPN11 (protein tyrosine phosphatase non-receptor type 11)
- TRA (T cell receptor alpha locus)
- TRAC (T cell receptor alpha constant)
- TRB (T cell receptor beta locus)
- TRBC1 (T cell receptor beta constant 1)
- TRBV12-3 (T cell receptor beta variable 12-3)
